GO term: phosphotyrosine residue binding
Species: Arabidopsis thaliana
Database: Gene Ontology annotations
Description: Binding to a phosphorylated tyrosine residue within a protein.
Identifier: GO:0001784
Parent terms: is a protein phosphorylated amino acid binding
Aspect: molecular function
Evidence codes: IDA direct assay

Genes annotated directly (1):
- FUT11 (fucosyltransferase 11): enables, IDA PMID:41577690
